# G protein-coupled neurotransmitter receptor activity

Organism: Macaca mulatta
Source: Gene Ontology annotations
Aspect: molecular function
Evidence codes: IEA electronic annotation

Combining with a neurotransmitter and transmitting the signal across the membrane by activating an associated G-protein; promotes the exchange of GDP for GTP on the alpha subunit of a heterotrimeric G-protein complex.

Genes annotated directly: enables, IEA (4):
ADRB1 GABBR1 GABRB1 GRM1

Further genes annotated to more specific terms (6):
- GPR158 (G protein-coupled receptor 158)
- CHRM3 (cholinergic receptor muscarinic 3)
- CHRM5 (cholinergic receptor muscarinic 5)
- CHRM1 (cholinergic receptor muscarinic 1)
- CHRM2 (cholinergic receptor muscarinic 2)
- CHRM4 (cholinergic receptor muscarinic 4)

Identifier: GO:0099528
Synonyms: G-protein coupled neurotransmitter receptor activity
Parent terms: is a G protein-coupled receptor activity; is a neurotransmitter receptor activity
Child terms with annotated genes: G protein-coupled acetylcholine receptor activity (5); G protein-coupled glycine receptor activity (1)
